microRNA set: Mcc
Species: Mus musculus
Database: miEAA, miRTarBase mature

microRNAs (17):
mmu-miR-291a-5p, mmu-miR-1195, mmu-miR-339-5p, mmu-miR-1896, mmu-miR-5135, mmu-miR-490-3p, mmu-miR-291b-5p, mmu-miR-876-5p, mmu-miR-3068-5p, mmu-miR-3074-1-3p, mmu-miR-10a-5p, mmu-miR-665-3p, mmu-miR-3082-5p, mmu-miR-1199-5p, mmu-miR-10b-5p, mmu-miR-3089-5p, mmu-miR-706
